WYE-23
Homo sapiens, Probes & Drugs

Targets (4):
- ATR (ATR checkpoint kinase): biochemical pActivity 4.58
- MTOR (mechanistic target of rapamycin kinase): cellular pActivity 9.32
- PIK3CA (phosphatidylinositol-4,5-bisphosphate 3-kinase catalytic subunit alpha): biochemical pActivity 6.18
- PIK3CG (phosphatidylinositol-4,5-bisphosphate 3-kinase catalytic subunit gamma): biochemical pActivity 5.75
